HIR complex
Danio rerio, Gene Ontology annotations

A protein complex proposed to be involved in replication-independent nucleosome assembly, by promoting histone deposition onto DNA. For example, in Saccharomyces, the complex contains Hir1p, Hir2p, Hir3p, and Hpc2p.

Identifier: GO:0000417
Synonyms: HIRA complex
Parent terms: is a protein-containing complex
Aspect: cellular component
Evidence codes: IBA biological aspect of ancestor

Genes annotated directly (1):
- hira (histone cell cycle regulator a): part of, IBA
